IRF8 21731497 CHIPCHIP J774 MOUSE
Mus musculus (genes given as human orthologs), ChEA3, literature ChIP-seq library

Content: genes bound by the factor in one published ChIP-seq study

Putative targets (238):
ABCD1 ABHD14B ABHD2 ACVR2A ADAMTS2 ADCK5 ADD2 AIF1 AKAP1 ALG9 ANKRD42 ARHGAP22 ASGR2 ATAD2B ATF6B ATP6V0A1 ATRX BCO2 BTC CAB39L CAPZA2 CARHSP1 CASP1 CBL CCDC106
CD274 CD53 CD68 CD74 CDC26 CDC42SE1 CDCA7 CLEC9A CLN8 CLSPN COTL1 COX18 COX7B CPAP CRIPT CSF3R CTPS2 CTSB CTSD CTSS CYBB CYP46A1 DAPP1 DCTN5 DENND2A
DENND4B DIDO1 DMPK DTX2 DTX3L EHD1 EIF2S1 EIF4ENIF1 ELF4 ELP3 EN2 ENTPD1 ERCC6L ERP29 ETV3 FAM117B FASTKD3 FPGT FREM2 FYRD1 GBP2 GBP3 GBP6 GDA GIMAP6
GINS3 GOLT1B GPR150 GPR18 GPR68 GPR88 GRIPAP1 GRN HAX1 HELB HEXA HK3 HMGCL HMOX1 HOXA1 HOXC10 HRH4 HSD17B4 HSP90AB1 HTATIP2 HTR2C IDE IFI35 IFIH1 IFNB1
IL18R1 INTS12 IRF5 IRGM IRX3 IRX5 ISCU ISG20 ITGA5 ITPKA JAML JDP2 KIF27 KLF7 KYNU LAMP1 LBR LDHC LIG4 LPXN LSG1 LY86 LYAR MAN2B2 MARCKSL1
MCUB MGAT1 MLKL MMD MNT MOV10 MSH3 MST1R MTM1 MTMR2 MX2 MXD1 MYO1C MYO6 N4BP1 NAAA NABP1 NAPSA NAT2 NCF1 NCKAP1 NCKIPSD NECAP2 NEDD4 NLRP3
NSD1 NUP160 OSBPL3 OTUD7B PARP14 PARP8 PDHA2 PDLIM2 PFKP PGM2L1 PHGDH PLD4 PLEK PNRC1 PPM1K PPP1R9B PRCP PRKN PRSS2 PSMA5 PSMB10 PSMB8 PSME2 PTBP3 PTK2
PTPRJ PXK RCHY1 RECQL5 RFX4 RGS2 RHPN2 RIT2 RNF144B RTP4 RXFP4 S1PR2 SERPINA9 SH3BGRL SLC10A7 SLC12A6 SLC15A3 SLC5A12 SLITRK1 SLURP1 SNX10 SNX30 SOCS1 SPOP STAMBPL1
TAPBP TAPBPL TCP1 TGFB2 TLN1 TLR4 TLR9 TM6SF1 TMEM168 TMEM18 TMEM39A TNFSF13B TPGS1 TPRA1 TPST1 TREM2 TRIM26 TTC5 TXN2 UBA7 UCP2 USF1 USO1 USP18 UTS2B
VEZF1 VPS26A WASF1 WIPF1 XCR1 XDH XPO6 ZBTB32 ZDHHC6 ZEB2 ZFHX4 ZFX ZNG1A
